Intraepithelial Neoplasia
Homo sapiens, DisGeNET, all sources

UMLS: C0878500
Class: Neoplastic Process

Score 0.3 or more (1):
- PTGS2 (prostaglandin-endoperoxide synthase 2)

Score 0.1 to 0.3 (3):
CDKN2A, TP53, H3P10

Score below 0.1, mostly text-mined (182):
ERBB2, BRCA1, KRAS, SMAD4, SOX2, CD274, CCND1, BMI1, BRAF, CFL1, EGFR, EZH2, FOXO3, FN1, H2AX, HRAS, MLH1, MT-CO2, MUC5AC, PRL, SKP2, SLC2A1, STAT5A, STAT5B, TLR4,
VEGFA, CLDN1, PDLIM7, CD163, PDPN, PDCD4, MTCO2P12, AGTR1, AKT1, ALDH1A1, APC, AQP1, AQP3, AREG, STS, BCL2, BDNF, BRCA2, RUNX3, CCND2, CD33, CD34, CD44, CD68, CDKN1A,
CDKN2B, CLDN7, CTNNB1, CTSB, DPH1, DUSP4, ELF3, EPHA1, EREG, ESR1, FGF8, GATA3, GLS, GSTP1, HLA-G, HMGB1, HES1, HSPB1, HSPB2, HSPG2, TNC, IFI27, IGF1, IGFBP3, IGFBP5,
PDX1, ITGAM, KRT4, KRT13, KRT16, KRT19, LAMC2, LDHB, LGALS7, EPCAM, MCM2, MCM7, MDM2, MEN1, MMP1, MMP7, MUC6, NFE2L2, NGFR, NOTCH1, PDCD1, PECAM1, PIK3CA, PKHD1, PKM,
PLAU, PLG, POU5F1, MAPK8, PSMD9, RELA, RET, S100A1, S100A9, S100B, SDHB, PMEL, STIL, SLC1A5, SOX9, SPINK1, SPP1, SYT1, TFF1, TGFB1, TGM3, TP73, SUMO1, VHL, VTN,
ZIC1, LEPQTL1, PDHX, SLC7A5, LMO4, BHLHE40, SOCS1, RIPK2, HSPB3, LATS1, LPAR2, MMP20, ABCG2, IP6K1, FRAT1, RACK1, FAM3C, ZNRD2, MRPL28, DCTN6, HPSE, SUB1, RASSF1, KDM6B, SLC39A6,
FOXP1, NXT1, PYCARD, RRM2B, DELEC1, F11R, TMED7, CLDN18, DUOX1, TLR9, KRT20, PDXP, VSIR, ARHGEF28, MMP25, GORASP1, CENPH, WNK1, ARHGAP24, CYTOR, AMER1, BHLHA15, TICAM2, LIAT1, MIR31,
POU5F1P3, POU5F1P4, LGALS7B, TMED7-TICAM2, COMMD3-BMI1, H3P9, H3P23
